Organism: Homo sapiens
Source: miEAA, miRPathDB Reactome mature

microRNAs (18):
hsa-miR-200a-3p, hsa-miR-3143, hsa-miR-200b-3p, hsa-miR-145-5p, hsa-miR-4632-3p, hsa-miR-365a-3p, hsa-miR-96-3p, hsa-miR-181a-5p, hsa-miR-193a-3p, hsa-miR-124-3p, hsa-miR-200c-3p, hsa-miR-30a-3p, hsa-miR-433-3p, hsa-miR-143-3p, hsa-miR-429, hsa-miR-146a-5p, hsa-miR-543, hsa-miR-27a-3p

microRNA set: SHC1 events in ERBB4 signaling
